negative regulation of entry of bacterium into host cell (GO:2000536)
Mus musculus, miEAA, GO Annotations indirect mature

microRNAs (13):
mmu-miR-1190, mmu-miR-15a-5p, mmu-miR-15b-5p, mmu-miR-16-5p, mmu-miR-1906, mmu-miR-1907, mmu-miR-195a-5p, mmu-miR-1968-5p, mmu-miR-214-3p, mmu-miR-322-5p, mmu-miR-497a-5p, mmu-miR-761, mmu-miR-883a-5p
